# hsa-miR-518a-5p

Organism: Homo sapiens
Source: Harmonizome dataset TargetScan Predicted Nonconserved microRNA Targets
Set type: microRNA
Association: target gene-microRNA associations predicted using nonconserved miRNA seed sequences
Measurement: association by computational motif search

Genes (584):
COX20, S100G, CTBS, LOC100130451, SFI1, KPNA6, SLC37A2, KLHL13, GPM6B, RHOH, NCBP2, TNS1, TNS4, TUBA3C, TUBE1, ZNF547, NPHP3, ARV1, ZNF83, SLFN12, DOCK5, TMEM135, GOLGA5, ENTPD4, CFAP300,
RIF1, GAGE1, DECR2, KRTAP9-3, ISM1, LOC389831, GET1, GBP5, KRTAP9-4, ARID4A, DDIAS, CMPK2, GRHL3, SSX3, ZNF292, IMMT, SSX4, PLCXD2, LFNG, CLEC3A, NAALADL2, KRTAP2-4, AP5Z1, RBM8A, CCNK,
TMOD2, CES3, SSX4B, CCL2, LSM14A, ZNF396, C18orf63, SLC22A2, NT5E, TBC1D4, SPART, ST20-MTHFS, KRTAP9-8, KRTAP9-2, CEP126, ATP11C, RNASE3, USO1, SLC27A2, FBXL5, MCOLN3, MTHFS, HUS1B, MOG, EYA4,
ACTR3, FBLN1, CCNA2, UGT1A3, DIDO1, UGT1A7, SERINC3, UGT1A9, PCBD1, THAP8, UGT1A6, UGT1A5, UGT1A4, UGT1A8, IL5RA, CCDC59, PLEKHM1, ZNF169, RNASE2, TCF4, SSX2, PIK3R4, SSX5, SSX1, ZBTB35,
OXGR1, CCDC63, SPIDR, SYNE1, FN3KRP, HDAC2, UGT1A1, RPP30, SLC30A9, TMEM45B, HKDC1, HRH1, BPNT2, SSX2B, ZNF440, SPRR2D, LRRC10, IL20, UGT1A10, VPS4B, LIPG, BCLAF3, BET1L, CSTF2T, TRIM36,
LPIN1, EZR, INSYN2B, ITGAE, CDR2, CYREN, TNFSF11, USP10, USP14, GNL1, FGFR2, EIF4E3, POU4F2, IDUA, NANP, SEMA3E, PLEKHA1, OLR1, CSKMT, CTH, GATA3, DDX60L, SPRR2A, ECSCR, SUPT16H,
PAN3, CARD18, TMEM131, SSX7, CEP68, DOCK10, CHURC1, SPO11, ANKRD18A, SPRR2E, FOXI1, SLC19A3, SORT1, MIER1, MAP3K7, DGKE, PRRC2C, TRIM23, ATAD3C, SMOX, BTBD1, PADI1, HLA-DRB4, KCNJ12, OGFOD2,
RPP14, SEC11A, LANCL3, ZSCAN32, CCN1, USP38, ZNF197, KCNJ18, G3BP1, MBIP, PALLD, ZNF665, SPP1, CNKSR3, DET1, PCDH7, TBC1D19, MKX, LRRC19, GIMAP1, NFKBIZ, AQP4, TMTC2, RPS4Y1, FAM20B,
SLC12A1, SLC35A5, KCTD21, CYP2E1, PPIL1, SRPX, CCDC40, FAM241A, ATP5MC3, SPIN3, PPBP, CDC16, SATB2, IQUB, CCDC68, JRKL, SASS6, ARPC4-TTLL3, ANGPTL1, ATPAF1, ID2, SLC7A11, LAMTOR3, KDR, MVB12B,
CEP57L1, GNRHR, BCL10, TTLL3, SESN3, CCR6, XKR4, CARINH, ZNF407, PIBF1, ZFP28, BAALC, CLVS1, TRNP1, SCAPER, PIERCE1, HSPA1A, CTSK, PLXNC1, CERKL, SPATA13, MARS2, TM7SF3, ATXN10, LSM5,
SRSF10, ACTR10, A1CF, DCK, HSPA1B, DEK, ARL6, HMOX2, OPRL1, UBE2V2, RSL24D1, CTSL, AK3, A2ML1, RAC1, TRPA1, PICALM, MTRNR2L4, C15orf32, RGPD1, KCNA1, SRD5A1, JAK3, CNNM4, NR1D2,
WDR43, SEMA6D, EVA1A, CEP250, ACSL4, PLCH1, BAAT, RNASEH2B, LCOR, HDAC6, BLOC1S6, IL22RA1, DTWD2, SLC25A53, SIRAL2, SMIM20, FAM8A1, SMDT1, KAT14, TMED7, PKP2, VMA22, MON2, DCDC2, VIRMA,
IDH3A, NDUFS1, AMIGO1, ATM, LRIT2, ATOSA, IFNLR1, ASAP1, CXCL14, LOX, RABEP1, CFAP61, SNRPB2, IDS, STK32B, PSMD12, CNDP2, ZNF483, NCAM1, SRD5A3, IL10RB, PHF12, CACNG6, NFYC, ZNF488,
CORIN, ADGRF1, LRRFIP2, BCDIN3D, TESC, SYNPR, PHAX, MCM9, AFDN, ZNF302, MASP1, SLC10A2, TEDDM1, RSRC2, ABCB5, GTF2A2, TTF2, ITM2A, ZNF626, NUP54, HELZ, ECT2, WDR47, GCNT3, RIMS1,
FZD10, CD4, MFHAS1, INF2, TUBGCP2, CRY1, CNNM1, SDHD, PTPRM, HAL, TSHR, SMCO1, PRR27, ABHD5, TBX4, BDH1, RAB2A, MCM3, ANKRD13A, TEK, RHEB, IDI1, KARS1, IRF8, METTL15,
WWP2, DNMBP, UNC45B, MAN1A2, PARD6G, CCDC82, HRH4, DST, ID4, SLAIN2, ROBO1, COL4A1, RGS21, SLC46A1, SERBP1, NAB2, EEPD1, MYH15, ZNF430, KCNA4, FASTKD3, AGK, EPB41L5, KRTAP1-3, COL1A1,
SUB1, SLPI, PSMD14, FAABTP, CCDC117, MYO5B, LGI1, MAP6D1, DACH1, NUDT11, SNRNP48, EXOC7, EIF2S1, ZC4H2, MMP8, PCDHB4, CABLES1, TBC1D16, TFAM, REDIC1, LOC100506422, SPATA6, BIN3, POLR3E, SUFU,
LDAH, KCNV1, GPC3, MAML3, APLF, TMPO, CEP20, MBD1, PIK3CD, EFCAB14, GPRC6A, ATP2C1, LPXN, RFX5, LDLRAD4, MXRA7, TLE4, LOXL4, GPRASP3, LIX1L, FRMPD2, KLKB1, PNN, SLC26A7, NFATC4,
WDHD1, SPTLC1, ARK2N, NIN, ELAPOR1, PMP22, MB, SUPT7L, DNAJC27, AGMO, C22orf31, MAPK1IP1L, NFYA, ZFP36L2, NUP188, MOSMO, SYPL2, COX15, ALPK1, AKIRIN1, MEX3A, HPGD, CNGA3, NDP, SUN1,
KRTAP1-5, LEPROT, CDHR3, ATP6V1D, FOXN2, TXLNB, VPS13B, TNFRSF10D, LCP1, SLC29A3, VMP1, PFKM, PPHLN1, ATG5, FERMT2, CT62, CHRDL1, CBFA2T3, GPCPD1, MAGEC2, YWHAZ, FUT9, USP48, ARL4D, DEFB118,
BMPR1A, MIPOL1, FAM149A, CNRIP1, NDC1, ZC3HAV1L, MYLK3, IGBP1, BPTF, LCE2B, PRKRA, SUPV3L1, ACLY, STIM2, PNP, FBXO9, CNPY1, GHSR, HTR7, NECAB1, UBE2F, CBLN1, CTSE, PALD1, VPS41,
ATP8A2, LAPTM4B, TTC19, TEF, INHBC, C6orf62, CD93, ZNF793, WDR41, ADNP, ADRB2, CD207, ARHGEF3, TXNDC15, ZNF497, GNA15, FAM76B, FAM167A, DCC, ACO1, MIB1, GNL3L, KIAA0753, TMEM18, NPNT,
NUP50, PIP4P2, ZNF583, DNAJC10, ARHGEF7, LIN52, DUSP8, ENAH, CUL4B, TRIQK, SS18L1, FZD7, POLR2M, NEK7, AKAP11, PRSS12, PTCD2, CPZ, GPR183, CCR9, INSYN2A, MAPKAP1, SYPL1, FPR2, GCOM1,
SLC25A2, KCTD11, ASB4, TNC, CHST11, ZNF718, ZNF181, GATA2, PLAAT3

Link: http://www.targetscan.org/cgi-bin/targetscan/vert_70/targetscan.cgi?mirg=hsa-miR-518a-5p
